microRNA set: GO0048149 behavioral response to ethanol
Species: Mus musculus
Database: miEAA, miRWalk GO mature

microRNAs (2):
mmu-miR-324-3p, mmu-miR-26a-5p
